fructose metabolic process (GO:0006000)
Homo sapiens, miEAA, GO Annotations indirect mature

microRNAs (205):
hsa-miR-4524a-3p, hsa-miR-5682, hsa-miR-149-3p, hsa-miR-1273h-5p, hsa-miR-1914-3p, hsa-miR-200b-5p, hsa-miR-124-3p, hsa-miR-103a-2-5p, hsa-miR-7114-5p, hsa-miR-6734-3p, hsa-miR-513a-5p, hsa-miR-4290, hsa-miR-3612, hsa-miR-4691-3p, hsa-miR-6848-3p, hsa-miR-4481, hsa-miR-6779-5p, hsa-miR-6812-3p, hsa-miR-18a-3p, hsa-miR-1244, hsa-miR-935, hsa-miR-4687-5p, hsa-miR-6861-5p, hsa-miR-517-5p, hsa-miR-483-3p,
hsa-miR-3689b-3p, hsa-miR-6499-3p, hsa-miR-6883-5p, hsa-miR-6734-5p, hsa-miR-8058, hsa-miR-4728-3p, hsa-miR-615-3p, hsa-miR-4684-5p, hsa-miR-4772-3p, hsa-miR-4281, hsa-miR-5194, hsa-miR-6805-5p, hsa-miR-3667-3p, hsa-miR-6790-3p, hsa-miR-4284, hsa-miR-6785-5p, hsa-miR-4443, hsa-miR-6777-3p, hsa-miR-6876-5p, hsa-miR-129-1-3p, hsa-miR-1976, hsa-miR-150-5p, hsa-miR-374c-3p, hsa-miR-942-5p, hsa-miR-6794-3p,
hsa-miR-3663-5p, hsa-miR-4468, hsa-miR-498-5p, hsa-miR-26b-5p, hsa-miR-3689c, hsa-miR-200a-5p, hsa-miR-6821-3p, hsa-miR-1915-3p, hsa-miR-510-3p, hsa-miR-4722-3p, hsa-miR-4745-5p, hsa-miR-1304-3p, hsa-miR-6131, hsa-miR-6727-3p, hsa-miR-6869-5p, hsa-miR-3929, hsa-miR-7107-5p, hsa-miR-4726-3p, hsa-miR-6807-5p, hsa-miR-6747-3p, hsa-miR-133a-3p, hsa-miR-1234-3p, hsa-miR-6728-3p, hsa-miR-454-5p, hsa-miR-455-3p,
hsa-miR-6840-3p, hsa-miR-542-3p, hsa-miR-7106-3p, hsa-miR-335-5p, hsa-miR-4695-5p, hsa-miR-6799-5p, hsa-miR-3622a-3p, hsa-miR-3689a-3p, hsa-miR-4476, hsa-miR-5089-5p, hsa-miR-544a, hsa-miR-892a, hsa-miR-375-3p, hsa-miR-4639-3p, hsa-miR-493-3p, hsa-miR-1179, hsa-miR-627-3p, hsa-miR-6506-5p, hsa-miR-6779-3p, hsa-miR-324-5p, hsa-miR-6776-5p, hsa-miR-1470, hsa-miR-3615, hsa-miR-4283, hsa-miR-6890-3p,
hsa-miR-4693-5p, hsa-miR-4797-5p, hsa-miR-6720-3p, hsa-miR-585-5p, hsa-miR-92b-3p, hsa-miR-378a-3p, hsa-miR-8082, hsa-miR-6515-3p, hsa-miR-622, hsa-miR-193b-5p, hsa-miR-433-3p, hsa-miR-151a-5p, hsa-miR-619-5p, hsa-miR-3622b-3p, hsa-miR-4703-3p, hsa-miR-650, hsa-miR-1260b, hsa-miR-27a-3p, hsa-miR-505-5p, hsa-miR-6793-3p, hsa-miR-1281, hsa-miR-764, hsa-miR-5009-5p, hsa-miR-6778-5p, hsa-miR-7106-5p,
hsa-miR-665, hsa-miR-202-5p, hsa-miR-5571-5p, hsa-miR-653-5p, hsa-miR-645, hsa-miR-6738-5p, hsa-miR-3934-5p, hsa-miR-552-3p, hsa-miR-3925-3p, hsa-miR-554, hsa-miR-5007-5p, hsa-miR-6843-3p, hsa-miR-6871-3p, hsa-miR-6780a-5p, hsa-miR-6764-5p, hsa-miR-6736-5p, hsa-miR-3145-5p, hsa-miR-6883-3p, hsa-miR-4727-5p, hsa-miR-3157-5p, hsa-miR-3134, hsa-miR-4318, hsa-miR-640, hsa-miR-4252, hsa-miR-6516-5p,
hsa-miR-6738-3p, hsa-miR-151b, hsa-miR-661, hsa-miR-5690, hsa-miR-4485-5p, hsa-miR-1251-5p, hsa-miR-6749-3p, hsa-miR-6791-3p, hsa-miR-873-5p, hsa-miR-4701-3p, hsa-miR-1227-3p, hsa-miR-6829-3p, hsa-miR-196b-5p, hsa-miR-6845-3p, hsa-miR-5001-3p, hsa-miR-6836-3p, hsa-miR-4787-5p, hsa-miR-7977, hsa-miR-877-3p, hsa-miR-6850-3p, hsa-miR-3184-5p, hsa-miR-3622b-5p, hsa-miR-4738-3p, hsa-miR-6881-3p, hsa-miR-378a-5p,
hsa-miR-23b-3p, hsa-miR-1233-5p, hsa-miR-1301-3p, hsa-miR-129-2-3p, hsa-miR-6069, hsa-miR-30b-3p, hsa-miR-508-5p, hsa-miR-324-3p, hsa-miR-24-3p, hsa-miR-5193, hsa-miR-6085, hsa-miR-122-5p, hsa-miR-4279, hsa-miR-7110-3p, hsa-miR-197-3p, hsa-miR-6813-5p, hsa-miR-1225-3p, hsa-miR-4534, hsa-miR-27b-3p, hsa-miR-676-5p, hsa-miR-186-3p, hsa-miR-125a-3p, hsa-miR-1262, hsa-miR-2116-3p, hsa-miR-4478,
hsa-miR-7847-3p, hsa-miR-6165, hsa-miR-668-5p, hsa-miR-423-5p, hsa-miR-4728-5p
